Musculus soleus
Rattus norvegicus, miEAA, Published expressed tissue mature

microRNAs (275):
rno-let-7a-1-3p, rno-let-7a-5p, rno-let-7b, rno-let-7b-3p, rno-let-7c-1-3p, rno-let-7c-5p, rno-let-7d, rno-let-7d-3p, rno-let-7e, rno-let-7f-5p, rno-let-7i, rno-miR-1-3p, rno-miR-1-5p, rno-miR-100-5p, rno-miR-101a-3p, rno-miR-101b-3p, rno-miR-103-3p, rno-miR-106b-5p, rno-miR-107-3p, rno-miR-10a-5p, rno-miR-10b-5p, rno-miR-1188-3p, rno-miR-1224, rno-miR-1249, rno-miR-125a-3p,
rno-miR-125a-5p, rno-miR-125b-5p, rno-miR-126a-3p, rno-miR-126a-5p, rno-miR-127-3p, rno-miR-127-5p, rno-miR-128-3p, rno-miR-129-1-3p, rno-miR-129-2-3p, rno-miR-130a-3p, rno-miR-132-3p, rno-miR-133a-3p, rno-miR-133a-5p, rno-miR-133b-3p, rno-miR-135a-5p, rno-miR-135b-5p, rno-miR-136-3p, rno-miR-136-5p, rno-miR-139-3p, rno-miR-139-5p, rno-miR-140-3p, rno-miR-140-5p, rno-miR-142-3p, rno-miR-142-5p, rno-miR-143-3p,
rno-miR-145-5p, rno-miR-146a-5p, rno-miR-146b-5p, rno-miR-148b-3p, rno-miR-150-3p, rno-miR-150-5p, rno-miR-151-5p, rno-miR-152-3p, rno-miR-154-3p, rno-miR-154-5p, rno-miR-15b-3p, rno-miR-15b-5p, rno-miR-16-5p, rno-miR-17-5p, rno-miR-181a-1-3p, rno-miR-181a-5p, rno-miR-181b-5p, rno-miR-181c-5p, rno-miR-181d-5p, rno-miR-185-5p, rno-miR-186-5p, rno-miR-188-5p, rno-miR-18a-5p, rno-miR-190a-3p, rno-miR-190a-5p,
rno-miR-191a-3p, rno-miR-192-5p, rno-miR-193a-3p, rno-miR-193a-5p, rno-miR-194-5p, rno-miR-1949, rno-miR-195-5p, rno-miR-196a-5p, rno-miR-196b-5p, rno-miR-196c-5p, rno-miR-199a-3p, rno-miR-199a-5p, rno-miR-19a-3p, rno-miR-19b-3p, rno-miR-200a-3p, rno-miR-200b-3p, rno-miR-200c-3p, rno-miR-202-3p, rno-miR-202-5p, rno-miR-203a-3p, rno-miR-204-5p, rno-miR-205, rno-miR-206-3p, rno-miR-20a-5p, rno-miR-20b-5p,
rno-miR-21-5p, rno-miR-210-3p, rno-miR-211-3p, rno-miR-211-5p, rno-miR-212-3p, rno-miR-214-3p, rno-miR-218a-5p, rno-miR-219a-5p, rno-miR-22-3p, rno-miR-22-5p, rno-miR-221-3p, rno-miR-222-3p, rno-miR-223-3p, rno-miR-224-5p, rno-miR-23a-3p, rno-miR-23b-3p, rno-miR-24-2-5p, rno-miR-24-3p, rno-miR-25-3p, rno-miR-26a-5p, rno-miR-26b-5p, rno-miR-27a-3p, rno-miR-27b-3p, rno-miR-28-5p, rno-miR-290,
rno-miR-296-5p, rno-miR-298-5p, rno-miR-2985, rno-miR-299a-5p, rno-miR-29a-3p, rno-miR-29a-5p, rno-miR-29b-3p, rno-miR-29c-3p, rno-miR-29c-5p, rno-miR-300-3p, rno-miR-300-5p, rno-miR-301a-3p, rno-miR-3085, rno-miR-30a-3p, rno-miR-30a-5p, rno-miR-30b-3p, rno-miR-30b-5p, rno-miR-30c-1-3p, rno-miR-30c-2-3p, rno-miR-30c-5p, rno-miR-30d-3p, rno-miR-30d-5p, rno-miR-30e-3p, rno-miR-30e-5p, rno-miR-320-3p,
rno-miR-322-3p, rno-miR-322-5p, rno-miR-324-3p, rno-miR-324-5p, rno-miR-326-3p, rno-miR-327, rno-miR-328a-3p, rno-miR-328a-5p, rno-miR-329-3p, rno-miR-33-5p, rno-miR-331-3p, rno-miR-335, rno-miR-337-3p, rno-miR-337-5p, rno-miR-338-3p, rno-miR-340-3p, rno-miR-340-5p, rno-miR-341, rno-miR-342-3p, rno-miR-345-5p, rno-miR-347, rno-miR-34a-5p, rno-miR-34b-5p, rno-miR-34c-5p, rno-miR-350,
rno-miR-352, rno-miR-3544, rno-miR-3547, rno-miR-3549, rno-miR-3559-5p, rno-miR-3562, rno-miR-3564, rno-miR-3573-3p, rno-miR-3584-5p, rno-miR-3588, rno-miR-3593-3p, rno-miR-361-5p, rno-miR-362-3p, rno-miR-362-5p, rno-miR-365-3p, rno-miR-369-3p, rno-miR-369-5p, rno-miR-370-3p, rno-miR-374-5p, rno-miR-376a-3p, rno-miR-376b-3p, rno-miR-376b-5p, rno-miR-376c-3p, rno-miR-377-3p, rno-miR-378a-3p,
rno-miR-378a-5p, rno-miR-379-3p, rno-miR-379-5p, rno-miR-380-3p, rno-miR-381-3p, rno-miR-381-5p, rno-miR-382-3p, rno-miR-382-5p, rno-miR-384-5p, rno-miR-409a-3p, rno-miR-409a-5p, rno-miR-410-3p, rno-miR-411-3p, rno-miR-411-5p, rno-miR-421-3p, rno-miR-423-5p, rno-miR-425-5p, rno-miR-431, rno-miR-433-3p, rno-miR-433-5p, rno-miR-434-3p, rno-miR-434-5p, rno-miR-449a-5p, rno-miR-450a-5p, rno-miR-451-5p,
rno-miR-455-3p, rno-miR-466b-2-3p, rno-miR-466b-3p, rno-miR-466b-5p, rno-miR-483-3p, rno-miR-483-5p, rno-miR-484, rno-miR-487b-3p, rno-miR-494-3p, rno-miR-495, rno-miR-496-3p, rno-miR-497-5p, rno-miR-499-5p, rno-miR-500-3p, rno-miR-503-5p, rno-miR-505-3p, rno-miR-505-5p, rno-miR-511-3p, rno-miR-532-3p, rno-miR-532-5p, rno-miR-539-5p, rno-miR-541-5p, rno-miR-542-3p, rno-miR-542-5p, rno-miR-543-3p,
rno-miR-582-3p, rno-miR-582-5p, rno-miR-592, rno-miR-598-3p, rno-miR-652-3p, rno-miR-652-5p, rno-miR-664-3p, rno-miR-667-3p, rno-miR-672-5p, rno-miR-674-3p, rno-miR-675-3p, rno-miR-702-3p, rno-miR-7a-1-3p, rno-miR-7a-5p, rno-miR-7b, rno-miR-872-5p, rno-miR-92a-3p, rno-miR-92b-3p, rno-miR-93-5p, rno-miR-96-5p, rno-miR-98-5p, rno-miR-99a-3p, rno-miR-99a-5p, rno-miR-99b-5p, rno-miR-9a-5p
